Pathway: Toll Like Receptor 7 8 (TLR7 8) Cascade
Species: Rattus norvegicus
Database: Reactome, Enrichment Map gene sets
Identifier: 10184591
Note: members projected from human orthologs

Genes (86):
Irf5 Ubb Ly96 Map2k6 Tlr4 Ube2v1l1 Map3k7 Map3k1 Peli2 Ppp2ca Ticam1 Irak1 Nkiras2 Casp8 Traf6 Mapkapk3 Nfkb2 Cd14 App Rps6ka5 Dusp3 Rps6ka2 Ppp2cb Mapk14 Mapk10
Usp18 Rps6ka1 Ppp2r1a Atf1 Nlrx1 Slc15a4 Nlrc5 Mapk3 Chuk Usp14 Ikbkb Ager Jun Ticam2 Ppp2r1b Hmgb1 Mapk11 Lrrc14 Vrk3 Hmgb1l1 Nod1 Mapk7 Irak2 Dusp7 Tab1
Nfkbib Rps27a Map2k7 Dusp6 Map2k4 Tab3 S100b Ubc Fos Ubbl1 Ripk2 Tlr7 Peli1 Tab2 Mapk1 Ecsit Nkiras1 Traf2 Nod2 Mapk9 Rps6ka3 N4bp1 Ppp2r5d Hmgb1l2 Nfkbia
Dusp4 Tasl Mapkapk2 Irf7 Mapk8 Map2k3 Peli3 LOC134483981 Rela Atf2 Ikbkg
